# acetyl-CoA biosynthetic process

Organism: Homo sapiens
Source: Harmonizome dataset GO Biological Process Annotations 2023
Set type: biological process
Association: gene-biological process associations from curated gene annotations
Measurement: association by literature curation

The chemical reactions and pathways resulting in the formation of acetyl-CoA, a derivative of coenzyme A in which the sulfhydryl group is acetylated. (Gene Ontology, GO_0006085)

Genes (13):
- ACSS1 (acyl-CoA synthetase short chain family member 1)
- DLAT (dihydrolipoamide S-acetyltransferase)
- MLYCD (malonyl-CoA decarboxylase)
- ACLY (ATP citrate lyase)
- PPCS (phosphopantothenoylcysteine synthetase)
- PDHB (pyruvate dehydrogenase E1 subunit beta)
- PDHA2 (pyruvate dehydrogenase E1 subunit alpha 2)
- DIP2A (DIP2 acetate--CoA ligase A)
- PDHA1 (pyruvate dehydrogenase E1 subunit alpha 1)
- PDHX (pyruvate dehydrogenase complex component X)
- ACSS2 (acyl-CoA synthetase short chain family member 2)
- DLD (dihydrolipoamide dehydrogenase)
- ACAT1 (acetyl-CoA acetyltransferase 1)

Link: http://amigo.geneontology.org/amigo/term/GO_0006085
